Structure: early tubule (part 1 of 2)
Species: Mus musculus
Database: Alliance of Genome Resources curated wild-type expression
Identifier: EMAPA:28500
Parent terms: part of renal cortex
Child terms with annotated genes: renal vesicle (193); comma-shaped body (168); s-shaped body (370)
Aspect: anatomical structure

Genes expressed here (1031):
- 4930529C04Rik: (TS23, RNA in situ)
- 4930555K19Rik (RIKEN cDNA 4930555K19 gene): (TS23, RNA in situ)
- 9230104K21Rik: (TS23, RNA in situ)
- A630001G21Rik: (TS23, RNA in situ)
- Aatf: (TS23, RNA in situ)
- Abcc1: (TS23, RNA in situ)
- Abt1: (TS23, RNA in situ)
- Abtb1 (ankyrin repeat and BTB domain containing 1): (TS23, RNA in situ)
- Adipor1: (TS23, RNA in situ)
- Adipor2: (TS23, RNA in situ)
- Adnp2: (TS23, RNA in situ)
- Adrm1: (TS23, RNA in situ)
- Aebp2: (TS23, RNA in situ)
- Afdn (afadin, adherens junction formation factor): (TS23, RNA in situ)
- Aff4: (TS23, RNA in situ)
- Aggf1: (TS23, RNA in situ)
- Ahctf1 (AT hook containing transcription factor 1): (TS23, RNA in situ)
- Aimp1: (TS23, RNA in situ)
- Akap10: (TS23, RNA in situ)
- Akna: (TS23, RNA in situ)
- Akt1: (TS23, RNA in situ)
- Akt2: (TS23, RNA in situ)
- Aktip: (TS23, RNA in situ)
- Amfr: (TS23, RNA in situ)
- Anapc11: (TS23, RNA in situ)
- Ankrd40: (TS23, RNA in situ)
- Anp32a: (TS23, RNA in situ)
- Anp32b: (TS26, RNA in situ)
- Anpep: (TS23, RNA in situ)
- Arcn1: (TS23, RNA in situ)
- Arf1: (TS23, RNA in situ)
- Arfgap2: (TS23, RNA in situ)
- Arhgef12: (TS23, RNA in situ)
- Arid1a: (TS23, RNA in situ)
- Arid2: (TS23, RNA in situ)
- Arid3a: (TS23, RNA in situ)
- Arnt (aryl hydrocarbon receptor nuclear translocator): (TS23, RNA in situ)
- Arnt2: (TS23, RNA in situ)
- Arrb1: (TS23, RNA in situ)
- Arsa: (TS23, RNA in situ)
- Ascl1: (TS23, RNA in situ)
- Ascl2 (achaete-scute family bHLH transcription factor 2): (TS23, RNA in situ)
- Asf1a: (TS23, RNA in situ)
- Asf1b: (TS23, RNA in situ)
- Ash2l: (TS23, RNA in situ)
- Atf1: (TS23, RNA in situ)
- Atf2: (TS23, RNA in situ)
- Atf4: (TS23, RNA in situ)
- Atf5: (TS23, RNA in situ)
- Atf6b: (TS23, RNA in situ)
- Atf7: (TS23, RNA in situ)
- Atp1b1: (TS23, RNA in situ)
- Atp6v0e2: (TS23, RNA in situ)
- Atxn1 (ataxin 1): (TS23, RNA in situ)
- Axin2 (axin 2): (TS23, RNA in situ)
- Bach1: (TS23, RNA in situ)
- Bach2: (TS23, RNA in situ)
- Bach2os: (TS23, RNA in situ)
- Bambi: (TS23, RNA in situ)
- Bard1: (TS23, RNA in situ)
- Baz1a: (TS23, RNA in situ)
- Baz1b: (TS23, RNA in situ)
- Baz2a: (TS23, RNA in situ)
- Baz2b: (TS23, RNA in situ)
- Bcl11a: (TS23, RNA in situ)
- Bclaf1: (TS23, RNA in situ)
- Bfar: (TS23, RNA in situ)
- Bhlhe23: (TS23, RNA in situ)
- Birc2: (TS23, RNA in situ)
- Birc3: (TS23, RNA in situ)
- Birc5: (TS23, RNA in situ)
- Birc6 (baculoviral IAP repeat-containing 6): (TS23, RNA in situ)
- Bmal2: (TS23, RNA in situ)
- Bmi1: (TS23, RNA in situ)
- Bmpr1a (bone morphogenetic protein receptor, type 1A): (TS23, RNA in situ)
- Bmyc: (TS23, RNA in situ)
- Bop1: (TS23, RNA in situ)
- Brca1: (TS23, RNA in situ)
- Brd2: (TS23, RNA in situ)
- Brd3: (TS23, RNA in situ)
- Brd4: (TS23, RNA in situ)
- Brd7 (bromodomain containing 7): (TS23, RNA in situ)
- Brd9: (TS23, RNA in situ)
- Brpf1: (TS23, RNA in situ)
- Bsx: (TS23, RNA in situ)
- Btaf1: (TS23, RNA in situ)
- Btf3: (TS23, RNA in situ)
- Bud31: (TS23, RNA in situ)
- Bzw2: (TS23, RNA in situ)
- C1qbp: (TS23, RNA in situ)
- C1qtnf12: (TS23, RNA in situ)
- Ca2: (TS23, RNA in situ)
- Cacna1d: (TS23, RNA in situ)
- Cacna2d2 (calcium channel, voltage-dependent, alpha 2/delta subunit 2): (TS23, RNA in situ)
- Calcb: (TS23, RNA in situ)
- Camk2g: (TS23, RNA in situ)
- Cand1: (TS23, RNA in situ)
- Capn15 (calpain 15): (TS23, RNA in situ)
- Casp4: (TS23, RNA in situ)
- Cbfa2t2: (TS23, RNA in situ)
- Cbl: (TS23, RNA in situ)
- Ccdc86: (TS23, RNA in situ)
- Ccl27a: (TS23, RNA in situ)
- Ccnd1: (TS23, RNA in situ)
- Cdc5l: (TS23, RNA in situ)
- Cdh6: (TS23, RNA in situ)
- Cdk4: (TS26, RNA in situ)
- Cdx1: (TS23, RNA in situ)
- Cebpb: (TS23, RNA in situ)
- Cebpg: (TS23, RNA in situ)
- Celsr2: (TS23, RNA in situ)
- Cenpb: (TS23, RNA in situ)
- Cers5: (TS23, RNA in situ)
- Cfap410: (TS23, RNA in situ)
- Champ1: (TS23, RNA in situ)
- Chd1l: (TS23, RNA in situ)
- Chd4: (TS23, RNA in situ)
- Chp1: (TS23, RNA in situ)
- Chrnb2: (TS23, RNA in situ)
- Chst2: (TS23, RNA in situ)
- Cic: (TS23, RNA in situ)
- Cirsr: (TS23, RNA in situ)
- Cited2: (TS23, RNA in situ)
- Ciz1: (TS23, RNA in situ)
- Clock: (TS23, RNA in situ)
- Cnbp: (TS23, RNA in situ)
- Cnot2 (CCR4-NOT transcription complex, subunit 2): (TS23, RNA in situ)
- Cnot6l: (TS23, RNA in situ)
- Cnot7: (TS23, RNA in situ)
- Cog2: (TS23, RNA in situ)
- Commd3: (TS23, RNA in situ)
- Cop1: (TS23, RNA in situ)
- Cops3: (TS23, RNA in situ)
- Cops4: (TS23, RNA in situ)
- Cops5: (TS23, RNA in situ)
- Cops6: (TS23, RNA in situ)
- Cpb2: (TS23, RNA in situ)
- Cpsf4: (TS23, RNA in situ)
- Creb1: (TS23, RNA in situ)
- Creb3l2: (TS23, RNA in situ)
- Creb3l3: (TS23, RNA in situ)
- Crebbp: (TS23, RNA in situ)
- Crim1 (cysteine rich transmembrane BMP regulator 1): (TS23, RNA in situ)
- Crip1: (TS23, RNA in situ)
- Crip2: (TS23, RNA in situ)
- Crk: (TS23, RNA in situ)
- Csf1r: (TS23, RNA in situ)
- Csnk1d: (TS23, RNA in situ)
- Csnk1e: (TS23, RNA in situ)
- Csnk2a2: (TS23, RNA in situ)
- Ctcf: (TS23, RNA in situ)
- Ctdsp1: (TS23, RNA in situ)
- Ctdsp2: (TS23, RNA in situ)
- Ctnnbip1: (TS23, RNA in situ)
- Cttn: (TS23, RNA in situ)
- Cux1: (TS23, RNA in situ)
- Cux2: (TS23, RNA in situ)
- Cxxc1 (CXXC finger protein 1): (TS23, RNA in situ)
- Cyfip2: (TS23, RNA in situ)
- D17H6S56E-5: (TS23, RNA in situ)
- Daam1: (TS23, RNA in situ)
- Dad1: (TS23, RNA in situ)
- Dag1: (TS22, immunohistochemistry) PMID:7790379
- Daxx: (TS23, RNA in situ)
- Dcp1a: (TS23, RNA in situ)
- Dcun1d3: (TS23, RNA in situ)
- Dcun1d4: (TS23, RNA in situ)
- Dcun1d5 (defective in cullin neddylation 1 domain containing 5): (TS23, RNA in situ)
- Ddr1: (TS23, RNA in situ)
- Deaf1: (TS23, RNA in situ)
- Dhcr7: (TS23, RNA in situ)
- Dido1: (TS23, RNA in situ)
- Dll1: (TS23, RNA in situ)
- Dlx1: (TS23, RNA in situ)
- Dlx2: (TS23, RNA in situ)
- Dlx3: (TS23, RNA in situ)
- Dmrta1: (TS23, RNA in situ)
- Dmtf1: (TS23, RNA in situ)
- Dpf1: (TS23, RNA in situ)
- Dpf2: (TS23, RNA in situ)
- Dpf3: (TS23, RNA in situ)
- Dtx3l: (TS23, RNA in situ)
- Dtx4: (TS23, RNA in situ)
- Dusp14: (TS23, RNA in situ)
- Dusp3: (TS23, RNA in situ)
- Dusp9: (TS23, RNA in situ)
- E2f1 (E2F transcription factor 1): (TS23, RNA in situ)
- E2f3: (TS23, RNA in situ)
- E2f4: (TS23, RNA in situ)
- E2f6: (TS23, RNA in situ)
- E2f7: (TS23, RNA in situ)
- E4f1: (TS23, RNA in situ)
- Ebf2: (TS23, RNA in situ)
- Ebf4 (early B cell factor 4): (TS23, RNA in situ)
- Edaradd: (TS23, RNA in situ)
- Eed: (TS23, RNA in situ)
- Efna4: (TS23, RNA in situ)
- Egr1: (TS23, RNA in situ)
- Egr2: (TS23, RNA in situ)
- Egr3: (TS23, RNA in situ)
- Eif2b2 (eukaryotic translation initiation factor 2B, subunit 2 beta): (TS23, RNA in situ)
- Eif3f: (TS23, RNA in situ)
- Eif5: (TS23, RNA in situ)
- Elf2: (TS23, RNA in situ)
- Elf4: (TS23, RNA in situ)
- Elk1: (TS23, RNA in situ)
- Elk4: (TS23, RNA in situ)
- Eloa: (TS23, RNA in situ)
- Elovl6 (ELOVL fatty acid elongase 6): (TS23, RNA in situ)
- Emx2 (empty spiracles homeobox 2): (TS23, RNA in situ)
- Enpep: (TS23, RNA in situ)
- Ensa: (TS23, RNA in situ)
- Epha4: (TS23, RNA in situ)
- Epha7: (TS23, RNA in situ)
- Ephb2: (TS23, RNA in situ)
- Epor: (TS23, RNA in situ)
- Ercc6: (TS23, RNA in situ)
- Erf: (TS23, RNA in situ)
- Esrp2: (TS23, RNA in situ)
- Esrra: (TS23, RNA in situ)
- Esrrg: (TS23, RNA in situ)
- Etv3: (TS23, RNA in situ)
- Etv4: (TS23, RNA in situ)
- Etv6: (TS23, RNA in situ)
- Evx1: (TS23, RNA in situ)
- Ewsr1 (Ewing sarcoma breakpoint region 1): (TS23, RNA in situ)
- Exoc2: (TS23, RNA in situ)
- Eya3: (TS23, RNA in situ)
- Eya4 (EYA transcriptional coactivator and phosphatase 4): (TS23, RNA in situ)
- Ezh2: (TS23, RNA in situ)
- Fas: (TS23, RNA in situ)
- Fblim1: (TS23, RNA in situ)
- Fbxl19: (TS23, RNA in situ)
- Fbxo11: (TS23, RNA in situ)
- Fbxw11: (TS23, RNA in situ)
- Ferd3l: (TS23, RNA in situ)
- Fgfr4: (TS23, RNA in situ)
- Fhl1: (TS23, RNA in situ)
- Fhl3: (TS23, RNA in situ)
- Fiz1: (TS23, RNA in situ)
- Foxa3 (forkhead box A3): (TS23, RNA in situ)
- Foxj1: (TS23, RNA in situ)
- Foxj2: (TS23, RNA in situ)
- Foxj3: (TS23, RNA in situ)
- Foxk1: (TS23, RNA in situ)
- Foxk2: (TS23, RNA in situ)
- Foxm1: (TS23, RNA in situ)
- Foxn2: (TS23, RNA in situ)
- Foxn3: (TS23, RNA in situ)
- Foxn4: (TS23, RNA in situ)
- Foxo3: (TS23, RNA in situ)
- Foxo4: (TS23, RNA in situ)
- Foxp4: (TS23, RNA in situ)
- Foxs1: (TS23, RNA in situ)
- Fus (fused in sarcoma): (TS23, RNA in situ)
- Fzd10: (TS23, RNA in situ)
- Fzd2: (TS23, RNA in situ)
- Fzd4: (TS23, RNA in situ)
- Fzd6: (TS23, RNA in situ)
- Galt: (TS23, RNA in situ)
- Gas2: (TS23, RNA in situ)
- Gas5: (TS26, RNA in situ)
- Ggnbp2: (TS23, RNA in situ)
- Git2: (TS23, RNA in situ)
- Gli3: (TS23, RNA in situ)
- Glis1: (TS23, RNA in situ)
- Glmn: (TS23, RNA in situ)
- Gm2381: (TS23, RNA in situ)
- Gmeb1: (TS23, RNA in situ)
- Gna11: (TS23, RNA in situ)
- Gnao1: (TS23, RNA in situ)
- Gnaz: (TS23, RNA in situ)
- Gnb5: (TS23, RNA in situ)
- Gpr176: (TS23, RNA in situ)
- Greb1: (TS23, RNA in situ)
- Grik5: (TS23, RNA in situ)
- Grina: (TS23, RNA in situ)
- Gsc: (TS23, RNA in situ)
- Gss: (TS26, RNA in situ)
- Gsx1: (TS23, RNA in situ)
- Gsx2: (TS23, RNA in situ)
- Gtf2a1: (TS23, RNA in situ)
- Gtf2e1: (TS23, RNA in situ)
- Gtf2f2: (TS23, RNA in situ)
- Gtf2h2: (TS23, RNA in situ)
- Gtf2h3: (TS23, RNA in situ)
- Gtf2h4: (TS23, RNA in situ)
- Gtf2i: (TS23, RNA in situ)
- Gtf2ird1: (TS23, RNA in situ)
- Gtf3a: (TS23, RNA in situ)
- Gtf3c1: (TS23, RNA in situ)
- Gzf1: (TS23, RNA in situ)
- H2-D1: (TS23, RNA in situ)
- H2-DMa: (TS23, RNA in situ)
- Hbp1 (high mobility group box transcription factor 1): (TS23, RNA in situ)
- Hdac2: (TS23, RNA in situ)
- Hes2: (TS23, RNA in situ)
- Hes3 (hes family bHLH transcription factor 3): (TS23, RNA in situ)
- Hes5: (TS23, RNA in situ)
- Hes6: (TS23, RNA in situ)
- Hes7: (TS23, RNA in situ)
- Hey1: (TS23, RNA in situ)
- Heyl (hairy/enhancer-of-split related with YRPW motif-like): (TS23, RNA in situ)
- Hic2: (TS23, RNA in situ)
- Hif1a: (TS23, RNA in situ)
- Hipk2: (TS26, RNA in situ)
- Hivep3: (TS23, RNA in situ)
- Hltf: (TS23, RNA in situ)
- Hmbox1: (TS23, RNA in situ)
- Hmg20a (high mobility group 20A): (TS23, RNA in situ)
- Hmg20b: (TS23, RNA in situ)
- Hmga2: (TS23, RNA in situ)
- Hmgb1: (TS23, RNA in situ)
- Hmgb2: (TS23, RNA in situ)
- Hmgb3: (TS23, RNA in situ)
- Hmgn1: (TS23, RNA in situ)
- Hmgn2: (TS23, RNA in situ)
- Hmgn5: (TS23, RNA in situ)
- Hmgxb3: (TS23, RNA in situ)
- Hnf1a: (TS23, RNA in situ)
- Hnf1b: (TS23, RNA in situ)
- Hnf4a (hepatic nuclear factor 4, alpha): (TS23, RNA in situ)
- Homez: (TS23, RNA in situ)
- Hoxa10: (TS23, RNA in situ) PMID:21491542
- Hoxa5: (TS23, RNA in situ)
- Hoxa9: (TS23, RNA in situ)
- Hoxb4: (TS23, RNA in situ)
- Hoxb5os: (TS23, RNA in situ)
- Hoxb8: (TS23, RNA in situ)
- Hoxb9: (TS23, RNA in situ)
- Hoxc8: (TS23, RNA in situ)
- Hoxc9: (TS23, RNA in situ)
- Hoxd12: (TS23, RNA in situ)
- Hoxd3: (TS23, RNA in situ)
- Hoxd4: (TS23, RNA in situ)
- Hsf1: (TS23, RNA in situ)
- Hspa4 (heat shock protein family A (Hsp70) member 4): (TS23, RNA in situ)
- Ibtk: (TS23, RNA in situ)
- Id2: (TS23, RNA in situ)
- Id3: (TS23, RNA in situ)
- Ifngr2: (TS23, RNA in situ)
- Ift54: (TS23, RNA in situ)
- Igsf5: (TS26, RNA in situ)
- Ikbkb: (TS23, RNA in situ)
- Ikbkg: (TS23, RNA in situ)
- Ikzf3: (TS23, RNA in situ)
- Ikzf5: (TS23, RNA in situ)
- Ilf3: (TS23, RNA in situ)
- Ing1: (TS23, RNA in situ)
- Ing2: (TS23, RNA in situ)
- Ing3: (TS23, RNA in situ)
- Ing4: (TS23, RNA in situ)
- Ing5 (inhibitor of growth family, member 5): (TS23, RNA in situ)
- Ints12: (TS23, RNA in situ)
- Irf2: (TS23, RNA in situ)
- Irf3: (TS23, RNA in situ)
- Irf5: (TS23, RNA in situ)
- Irf9: (TS23, RNA in situ)
- Irx1: (TS23, RNA in situ)
- Irx3: (TS23, RNA in situ)
- Isl2: (TS23, RNA in situ)
- Itga6: (TS23, RNA in situ)
- Jade1: (TS23, RNA in situ)
- Jade3 (jade family PHD finger 3): (TS23, RNA in situ)
- Jag1: (TS23, RNA in situ)
- Jarid2: (TS23, RNA in situ)
- Jrk: (TS23, RNA in situ)
- Jund: (TS23, RNA in situ)
- Kat2a: (TS23, RNA in situ)
- Kat2b: (TS23, RNA in situ)
- Kat6b: (TS23, RNA in situ)
- Kat7: (TS23, RNA in situ)
- Kbtbd11 (kelch repeat and BTB (POZ) domain containing 11): (TS23, RNA in situ)
- Kctd5: (TS23, RNA in situ)
- Kdelr1: (TS23, RNA in situ)
- Kdm4a: (TS23, RNA in situ)
- Kdm4b: (TS23, RNA in situ)
- Kdm4c: (TS23, RNA in situ)
- Kdm5b: (TS23, RNA in situ)
- Kdm5c: (TS23, RNA in situ)
- Khdrbs3: (TS23, RNA in situ)
- Khsrp: (TS23, RNA in situ)
- Klf10: (TS23, RNA in situ)
- Klf11: (TS23, RNA in situ)
- Klf15: (TS23, RNA in situ)
- Klf16: (TS23, RNA in situ)
- Klf3: (TS23, RNA in situ)
- Klf6: (TS23, RNA in situ)
- Klf7: (TS23, RNA in situ)
- Klf9: (TS23, RNA in situ)
- Klhl12 (kelch-like 12): (TS23, RNA in situ)
- Klhl21: (TS23, RNA in situ)
- Klhl26: (TS23, RNA in situ)
- Klhl42: (TS23, RNA in situ)
- Klhl9: (TS23, RNA in situ)
- Kmt2a (lysine (K)-specific methyltransferase 2A): (TS23, RNA in situ)
- Kmt2c: (TS23, RNA in situ)
- Kmt5b: (TS23, RNA in situ)
- Lactb2: (TS23, RNA in situ)
- Lama1: (TS22, immunohistochemistry) PMID:7790379; (TS26, RNA in situ)
- Lamtor3: (TS23, RNA in situ)
- Lbx2: (TS23, RNA in situ)
- Ldb1: (TS23, RNA in situ)
- Ldlr: (TS23, RNA in situ)
- Lef1: (TS23, RNA in situ)
- Lfng: (TS23, RNA in situ)
- Lgr4: (TS23, RNA in situ)
- Lhx1: (TS23, RNA in situ)
- Lhx1os: (TS23, RNA in situ)
- Limd1: (TS23, RNA in situ)
- Limk1: (TS23, RNA in situ)
- Limk2: (TS23, RNA in situ)
- Lims1: (TS23, RNA in situ)
- Litaf: (TS23, RNA in situ)
- Llgl1: (TS23, RNA in situ)
- Lmo1: (TS23, RNA in situ)
- Lmo2: (TS23, RNA in situ)
- Lrp4 (low density lipoprotein receptor-related protein 4): (TS23, RNA in situ)
- Lrp5: (TS23, RNA in situ)
- Lsr: (TS23, RNA in situ)
- Ltbp1 (latent transforming growth factor beta binding protein 1): (TS23, RNA in situ)
- Ltn1: (TS23, RNA in situ)
- Lztr1: (TS23, RNA in situ)
- Macf1: (TS23, RNA in situ)
- Macroh2a1: (TS26, RNA in situ)
- Macroh2a2: (TS23, RNA in situ)
- Macroh2a3 (macroH2A.3 histone): (TS23, RNA in situ)
- Mad2l1: (TS23, RNA in situ)
- Maf: (TS23, RNA in situ)
- Mafb: (TS23, RNA in situ)
- Mafg: (TS23, RNA in situ)
- Maml3: (TS23, RNA in situ)
- Map2k6: (TS23, RNA in situ)
- Map2k7: (TS23, RNA in situ)
- Map3k12: (TS23, RNA in situ)
- Map3k4: (TS23, RNA in situ)
- Map4k1: (TS23, RNA in situ)
- Map4k2: (TS23, RNA in situ)
- Mapk14: (TS23, RNA in situ)
- Mapk6: (TS23, RNA in situ)
- Mapk8ip3: (TS23, RNA in situ)
- Max: (TS23, RNA in situ)
- Maz: (TS23, RNA in situ)
- Mbtps1: (TS23, RNA in situ)
- Mcrs1: (TS23, RNA in situ)
- Mdm2: (TS23, RNA in situ)
- Mecom: (TS23, RNA in situ)
- Med1: (TS23, RNA in situ)
- Med14: (TS23, RNA in situ)
- Med17: (TS23, RNA in situ)
- Med23: (TS23, RNA in situ)
- Med24: (TS23, RNA in situ)
- Med6: (TS23, RNA in situ)
- Mef2a: (TS23, RNA in situ)
- Mef2b: (TS23, RNA in situ)
- Mef2d: (TS23, RNA in situ)
- Meox1: (TS23, RNA in situ)
- Mesp2: (TS23, RNA in situ)
- Mettl3: (TS23, RNA in situ)
- Mex3c: (TS23, RNA in situ)
- Mga: (TS23, RNA in situ)
- Mid1: (TS23, RNA in situ)
- Mier3 (MIER family member 3): (TS23, RNA in situ)
- Mif: (TS26, RNA in situ)
- Mixl1: (TS23, RNA in situ)
- Mllt10: (TS23, RNA in situ)
- Mlxip: (TS23, RNA in situ)
- Mnt: (TS23, RNA in situ)
- Morc4: (TS23, RNA in situ)
- Morf4l2: (TS23, RNA in situ)
- Mpnd: (TS23, RNA in situ)
- Mrpl24: (TS23, RNA in situ)
- Mrps25: (TS23, RNA in situ)
- Mrtfb: (TS23, RNA in situ)
- Ms4a6b: (TS23, RNA in situ)
- Msrb1: (TS23, RNA in situ)
- Mta1: (TS23, RNA in situ)
- Mta2: (TS23, RNA in situ)
- Mta3 (metastasis associated 3): (TS23, RNA in situ)
- Mterf3: (TS23, RNA in situ)
- Mtf2: (TS23, RNA in situ)
- Mxd1: (TS23, RNA in situ)
- Mxi1: (TS23, RNA in situ)
- Myb: (TS23, RNA in situ)
- Mybl1 (Myb proto-oncogene like 1): (TS23, RNA in situ)
- Mybl2: (TS23, RNA in situ)
- Mycl: (TS23, RNA in situ)
- Mycn: (TS23, RNA in situ)
- Mynn: (TS23, RNA in situ)
- Nab1: (TS23, RNA in situ)
- Naip2: (TS23, RNA in situ)
- Naip6: (TS23, RNA in situ)
- Ncoa1: (TS23, RNA in situ)
- Ncoa2: (TS23, RNA in situ)
- Ncoa3: (TS23, RNA in situ)
- Ncor1: (TS23, RNA in situ)
- Ndrg1: (TS23, RNA in situ)
- Nelfa: (TS23, RNA in situ)
- Neurl3: (TS23, RNA in situ)
- Neurod4: (TS23, RNA in situ)
- Neurod6: (TS23, RNA in situ)
- Neurog1: (TS23, RNA in situ)
- Nfatc3: (TS23, RNA in situ)
- Nfe2l1: (TS23, RNA in situ)
- Nfe2l2: (TS23, RNA in situ)
- Nfkb2: (TS23, RNA in situ)
- Nfx1: (TS23, RNA in situ)
- Nfya: (TS23, RNA in situ)
- Nfyb: (TS23, RNA in situ)
- Nfyc: (TS23, RNA in situ)
- Ngfr: (TS26, RNA in situ)
- Nherf1: (TS23, RNA in situ)
- Nhlh1: (TS23, RNA in situ)
- Nid2: (TS23, RNA in situ)
- Ninj1: (TS23, RNA in situ)
- Notch1: (TS23, RNA in situ)
- Nr0b2: (TS23, RNA in situ)
- Nr1h2: (TS23, RNA in situ)
- Nr1i3: (TS23, RNA in situ)
- Nr2c1: (TS23, RNA in situ)
- Nr2c2: (TS23, RNA in situ)
- Nr4a1: (TS23, RNA in situ)
- Nr4a2: (TS23, RNA in situ)
- Nr4a3: (TS23, RNA in situ)
- Nr6a1 (nuclear receptor subfamily 6, group A, member 1): (TS23, RNA in situ)
- Nras: (TS23, RNA in situ)
- Nrf1: (TS23, RNA in situ)
- Nsd1: (TS23, RNA in situ)
- Nsd2: (TS23, RNA in situ)
- Nsd3: (TS23, RNA in situ)
- Nsmaf: (TS23, RNA in situ)
- Ntf5: (TS23, RNA in situ)
- Numb: (TS23, RNA in situ)
- Obox5: (TS23, RNA in situ)
- Ogfrl1: (TS23, RNA in situ)
- Olig2: (TS23, RNA in situ)
- Olig3: (TS23, RNA in situ)
- Onecut1: (TS23, RNA in situ)
- Onecut2: (TS23, RNA in situ)
- Onecut3 (one cut domain, family member 3): (TS23, RNA in situ)
- Osr2 (odd-skipped related 2): (TS23, RNA in situ)
- Otub1: (TS23, RNA in situ)
- Ovol2: (TS23, RNA in situ)
- Paf1: (TS23, RNA in situ)
- Pax8 (paired box 8): (TS23, RNA in situ)
- Pbrm1: (TS23, RNA in situ)
- Pbx2: (TS23, RNA in situ)
- Pbx3: (TS23, RNA in situ)
